Organism: Homo sapiens
Source: Probes & Drugs

Targets (13):
- ADRA1A (adrenoceptor alpha 1A): biochemical pActivity 5.6
- ADRA2B (adrenoceptor alpha 2B): biochemical pActivity 5.38
- BLM (BLM RecQ like helicase): biochemical pActivity 7.4
- CHRM1 (cholinergic receptor muscarinic 1): biochemical pActivity 5.75
- GMNN (geminin DNA replication inhibitor): biochemical pActivity 4.45
- HRH1 (histamine receptor H1): antagonist; biochemical pActivity 8.75; cellular pActivity 8.15; drug target
- KCNH2 (potassium voltage-gated channel subfamily H member 2): biochemical pActivity 5.57
- LMNA (lamin A/C): biochemical pActivity 5.22
- NPSR1 (neuropeptide S receptor 1): biochemical pActivity 7.3
- OPRK1 (opioid receptor kappa 1): biochemical pActivity 5.75
- PMP22 (peripheral myelin protein 22): biochemical pActivity 5.57
- PTPN11 (protein tyrosine phosphatase non-receptor type 11): biochemical pActivity 4.9
- SLC6A4 (solute carrier family 6 member 4): biochemical pActivity 5.21

Compound: triprolidine
